Structure: ejaculatory duct
Species: Mus musculus
Database: Alliance of Genome Resources curated wild-type expression
Description: The ejaculatory duct (ed) (TS:24-TS:28) is comprised of epithelium, lamina propria and muscle of ejaculatory duct and surrounded by adventitia. Also contains vasculature (TS:24-TS:28) and nerves are seen from birth (TS:27). Epithelium is marked by Krt14, lamina propria by Foxf1a and muscle of ejaculatory duct is marked by Crabp1 at E17 (Abler et al, 2011). Connects the seminal vesicle and ductus deferens to the pelvic urethra. Derived from the nephric duct.
Identifier: EMAPA:19088
Parent terms: part of male reproductive system; part of lower urogenital tract of male
Child terms with annotated genes: epithelium of ejaculatory duct (57); vasculature of ejaculatory duct (17); lamina propria of ejaculatory duct (36); muscle of ejaculatory duct (35)
Aspect: anatomical structure

Genes expressed here (90):
- Actg2 (actin, gamma 2, smooth muscle, enteric): (TS25, RNA in situ)
- Aicda (activation-induced cytidine deaminase): (TS25, RNA in situ) PMID:23920106; (TS28, RNA in situ) PMID:23920106
- Apobec2 (apolipoprotein B mRNA editing enzyme, catalytic polypeptide 2): (TS28, RNA in situ) PMID:23920106; (TS25, RNA in situ) PMID:23920106
- Apobec3 (apolipoprotein B mRNA editing enzyme, catalytic polypeptide 3): (TS28, RNA in situ) PMID:23920106; (TS25, RNA in situ) PMID:23920106
- Axin2 (axin 2): (TS25, RNA in situ)
- Baz2a (bromodomain adjacent to zinc finger domain, 2A): (TS25, RNA in situ)
- Bmi1 (Bmi1 proto-oncogene, polycomb ring finger): (TS25, RNA in situ)
- Bmp2 (bone morphogenetic protein 2): (TS25, RNA in situ)
- Cd24a (CD24a antigen): (TS28, RNA in situ); (TS25, RNA in situ)
- Cd34 (CD34 antigen): (TS25, RNA in situ)
- Cdh1 (cadherin 1): (TS25, RNA in situ); (TS28, RNA in situ)
- Chd2 (chromodomain helicase DNA binding protein 2): (TS25, RNA in situ) PMID:23920106; (TS28, RNA in situ) PMID:23920106
- Crabp1 (cellular retinoic acid binding protein I): (TS25, RNA in situ)
- Ddr2 (discoidin domain receptor family, member 2): (TS25, RNA in situ)
- Dnmt1 (DNA methyltransferase 1): (TS27, RNA in situ); (TS25, RNA in situ) PMID:23920106; 5 more
- Dnmt3a (DNA methyltransferase 3A): (TS27, RNA in situ); (TS26, RNA in situ); 5 more
- Dnmt3b (DNA methyltransferase 3B): (TS26, RNA in situ); (TS28, RNA in situ) PMID:23920106; 4 more
- Eaf2 (ELL associated factor 2): (TS25, RNA in situ)
- Ebf3 (early B cell factor 3): (TS25, RNA in situ)
- Esrrg (estrogen-related receptor gamma): (TS25, RNA in situ)
- Ets1 (Ets proto-oncogene 1, transcription factor): (TS25, RNA in situ)
- Etv1 (ets variant 1): (TS25, RNA in situ)
- Fgf9 (fibroblast growth factor 9): (TS25, RNA in situ)
- Foxf1 (forkhead box F1): (TS25, RNA in situ)
- Frzb (frizzled-related protein): (TS25, RNA in situ)
- Fzd7 (frizzled class receptor 7): (TS25, RNA in situ)
- Gata2 (GATA binding protein 2): (TS25, RNA in situ)
- Grhl2 (grainyhead like transcription factor 2): (TS25, RNA in situ)
- Ilf3 (interleukin enhancer binding factor 3): (TS25, RNA in situ)
- Itga3 (integrin alpha 3): (TS25, RNA in situ)
- Itga6 (integrin alpha 6): (TS25, RNA in situ)
- Jag1 (jagged 1): (TS25, RNA in situ)
- Kdm1a (lysine (K)-specific demethylase 1A): (TS24, RNA in situ); (TS26, RNA in situ); 3 more
- Kdr (kinase insert domain protein receptor): (TS25, RNA in situ)
- Kit (Kit proto-oncogene receptor tyrosine kinase): (TS25, RNA in situ)
- Kremen1 (kringle containing transmembrane protein 1): (TS25, RNA in situ)
- Krt14 (keratin 14): (TS25, RNA in situ)
- Krt20 (keratin 20): (TS25, RNA in situ)
- Krt7 (keratin 7): (TS25, RNA in situ)
- Lef1 (lymphoid enhancer binding factor 1): (TS25, RNA in situ); (TS28, RNA in situ)
- Lrp5 (low density lipoprotein receptor-related protein 5): (TS28, RNA in situ); (TS25, RNA in situ)
- Mbd2 (methyl-CpG binding domain protein 2): (TS26, RNA in situ); (TS28, RNA in situ) PMID:23920106; 3 more
- Mbd4 (methyl-CpG binding domain protein 4): (TS25, RNA in situ) PMID:23920106; (TS28, RNA in situ) PMID:23920106
- Mif (macrophage migration inhibitory factor (glycosylation-inhibiting factor)): (TS25, RNA in situ)
- Mlh1 (mutL homolog 1): (TS25, RNA in situ) PMID:23920106; (TS28, RNA in situ) PMID:23920106
- Msh2 (mutS homolog 2): (TS25, RNA in situ) PMID:23920106; (TS28, RNA in situ) PMID:23920106
- Pdgfrb (platelet derived growth factor receptor, beta polypeptide): (TS25, RNA in situ)
- Pelo (pelota mRNA surveillance and ribosome rescue factor): (TS25, RNA in situ)
- Pms2 (PMS1 homolog2, mismatch repair system component): (TS28, RNA in situ) PMID:23920106; (TS25, RNA in situ) PMID:23920106
- Ptk2 (PTK2 protein tyrosine kinase 2): (TS25, RNA in situ)
- Rac1 (Rac family small GTPase 1): (TS25, RNA in situ)
- Rgs5 (regulator of G-protein signaling 5): (TS25, RNA in situ)
- Rnf187 (ring finger protein 187): (TS25, RNA in situ)
- Ror1 (receptor tyrosine kinase-like orphan receptor 1): (TS25, RNA in situ)
- Ror2 (receptor tyrosine kinase-like orphan receptor 2): (TS25, RNA in situ)
- Rspo1 (R-spondin 1): (TS28, RNA in situ); (TS25, RNA in situ)
- Rspo3 (R-spondin 3): (TS25, RNA in situ)
- Rspo4 (R-spondin 4): (TS28, RNA in situ); (TS25, RNA in situ)
- Smug1 (single-strand selective monofunctional uracil DNA glycosylase): (TS28, RNA in situ) PMID:23920106; (TS25, RNA in situ) PMID:23920106
- Snai1 (snail family zinc finger 1): (TS25, RNA in situ)
- Snai2 (snail family zinc finger 2): (TS25, RNA in situ)
- Snai3 (snail family zinc finger 3): (TS25, RNA in situ)
- Sox10 (SRY (sex determining region Y)-box 10): (TS25, RNA in situ)
- Sprr1a (small proline-rich protein 1A): (TS28, RNA in situ); (TS25, RNA in situ)
- Srd5a2 (steroid 5 alpha-reductase 2): (TS25, RNA in situ); (TS28, RNA in situ)
- Tdg (thymine DNA glycosylase): (TS28, RNA in situ) PMID:23920106; (TS25, RNA in situ) PMID:23920106
- Tet1 (tet methylcytosine dioxygenase 1): (TS25, RNA in situ) PMID:23920106; (TS28, RNA in situ) PMID:23920106
- Tet2 (tet methylcytosine dioxygenase 2): (TS25, RNA in situ) PMID:23920106; (TS28, RNA in situ) PMID:23920106
- Tet3 (tet methylcytosine dioxygenase 3): (TS25, RNA in situ) PMID:23920106; (TS28, RNA in situ) PMID:23920106
- Tmprss2 (transmembrane protease, serine 2): (TS25, RNA in situ)
- Twist2 (twist basic helix-loop-helix transcription factor 2): (TS24, RNA in situ); (TS25, RNA in situ)
- Ung (uracil DNA glycosylase): (TS25, RNA in situ) PMID:23920106
- Upk1b (uroplakin 1B): (TS25, RNA in situ)
- Upk3a (uroplakin 3A): (TS25, RNA in situ)
- Wdr77 (WD repeat domain 77): (TS25, RNA in situ)
- Wif1 (Wnt inhibitory factor 1): (TS28, RNA in situ); (TS25, RNA in situ); 1 more
- Wnt1 (WNT family member 1): (TS25, RNA in situ)
- Wnt10a (WNT family member 10A): (TS25, RNA in situ)
- Wnt11 (WNT family member 11): (TS25, RNA in situ)
- Wnt2 (WNT family member 2): (TS28, RNA in situ)
- Wnt2b (wingless-type MMTV integration siteWNT): (TS28, RNA in situ); (TS25, RNA in situ)
- Wnt3a (WNT family member 3A): (TS28, RNA in situ); (TS25, RNA in situ)
- Wnt4 (WNT family member 4): (TS25, RNA in situ); (TS28, RNA in situ)
- Wnt5a (WNT family member 5A): (TS25, RNA in situ)
- Wnt5b (WNT family member 5B): (TS25, RNA in situ)
- Wnt6 (WNT family member 6): (TS25, RNA in situ); (TS28, RNA in situ)
- Wnt7b (WNT family member 7B): (TS28, RNA in situ); (TS25, RNA in situ)
- Wnt9a (WNT family member 9A): (TS28, RNA in situ); (TS25, RNA in situ)
- Wt1 (WT1 transcription factor): (TS25, RNA in situ)
- Zeb2 (zinc finger E-box binding homeobox 2): (TS25, RNA in situ)

Further genes annotated to more specific terms (5):
Acta2 Ctnnb1 Fgf10 Lrp6 Sema3c
